Gene set: REACTOME_DEVELOPMENTAL_LINEAGE_OF_PANCREATIC_ENDOCRINE_MID_PROGENITOR_CELLS
Species: Homo sapiens
Database: MSigDB 2026.2.Hs, Reactome pathways
Description: Developmental Lineage of Pancreatic Endocrine Mid Progenitor Cells
Exact source: R-HSA-9981148

Members (33):
LAMA2, LAMA3, COL3A1, COL24A1, FN1, LAMC1, LAMB2, NKX6-1, COL2A1, NEUROG3, PDX1, LAMA5, LAMB3, PROM1, COL5A1, LAMC3, COL11A1, COL5A2, FOXA2, VTN, COL1A1, YAP1, COL1A2, SOX9, LAMA4,
COL11A2, EGF, LAMB1, COL27A1, ONECUT1, LAMA1, LAMC2, COL5A3
